Neurodevelopmental Disorder with Craniofacial Dysmorphism and Skeletal Defects
Rattus norvegicus, Rat Genome Database disease ontology annotations

A disease characterized by global developmental delay, severely impaired intellectual development with poor or absent speech, characteristic facial features, and variable skeletal abnormalities. Caused by heterozygous mutation in the HNRNPH1 gene on chromosome 5q35.

Identifier: DOID:9006270
Synonyms: NEDCDS
Parent terms: is a bone development disease; is a Neurodevelopmental Disorders; is a Craniofacial Abnormalities
Evidence codes: ISO sequence orthology

Genes annotated directly (1):
- Hnrnph1 (heterogeneous nuclear ribonucleoprotein H1): ISO from OMIM
